# Cyp3a62

Organism: Rattus norvegicus
Source: miEAA, miRTarBase mature

microRNAs (1):
rno-miR-23b-3p
